Organism: Homo sapiens
Source: miEAA, miRTarBase mature

microRNAs (12):
hsa-miR-299-5p, hsa-miR-3125, hsa-miR-3916, hsa-miR-4477b, hsa-miR-4643, hsa-miR-466, hsa-miR-4789-3p, hsa-miR-541-5p, hsa-miR-6758-5p, hsa-miR-6856-5p, hsa-miR-6859-5p, hsa-miR-7856-5p

microRNA set: HDGFL3
